PD217484
Homo sapiens, Probes & Drugs

Targets (7):
- GABRB2 (gamma-aminobutyric acid type A receptor subunit beta2): biochemical pActivity 8.03
- GABRA3 (gamma-aminobutyric acid type A receptor subunit alpha3): biochemical pActivity 7.51
- GABRA1 (gamma-aminobutyric acid type A receptor subunit alpha1): biochemical pActivity 8.03
- GABRA5 (gamma-aminobutyric acid type A receptor subunit alpha5): biochemical pActivity 8.11
- GABRA2 (gamma-aminobutyric acid type A receptor subunit alpha2): biochemical pActivity 8.03
- GABRB3 (gamma-aminobutyric acid type A receptor subunit beta3): biochemical pActivity 8.11
- GABRG2 (gamma-aminobutyric acid type A receptor subunit gamma2): biochemical pActivity 8.11
